regulation of translational fidelity
Schizosaccharomyces pombe, Gene Ontology annotations

Any process that modulates the ability of the translational apparatus to interpret the genetic code.

Identifier: GO:0006450
Synonyms: regulation of translational accuracy
Parent terms: is a regulation of biological quality
Child terms with annotated genes: aminoacyl-tRNA metabolism involved in translational fidelity (9); regulation of cytoplasmic translational fidelity (5)
Aspect: biological process
Evidence codes: IBA biological aspect of ancestor; IEA electronic annotation

Genes annotated directly (2):
- sua5 (SUA5/yciO/yrdC family protein Sua5): involved in, IBA
- zuo1 (zuotin): involved in, IEA

Further genes annotated to more specific terms (14):
- prs1 (proline--tRNA (Pro) ligase Prs1)
- vrs2 (valine--tRNA (Val) ligase Vrs2/Vas2)
- elp6 (elongator complex subunit Elp6)
- ctu2 (cytosolic thiouridylase subunit Ctu2)
- ala1 (alanine--tRNA (Ala) ligase Ala1)
- ism1 (isoleucine--tRNA (Ile) ligase)
- SPOM_SPAC4G8.09 (leucine--tRNA (Leu) ligase)
- elp1 (elongator subunit Iki3)
- irs1 (isoleucine--tRNA(Ile) ligase Irs1)
- lrs1 (leucine--tRNA (Leu) ligase Lrs1)
- elp3 (elongator complex histone acetyltransferase subunit Elp3)
- elp4 (elongator complex subunit Elp4)
- dtd1 (D-Tyr-tRNA deacylase)
- vrs1 (valine--tRNA (Val) ligase Vrs1/Vas1)
